CNOT10 (Homo sapiens): relations recorded in curated interaction databases

CNOT10 interacts with AATK (IntAct/BioGRID) [PMID 35384245]; AGO2 (BioGRID) [PMID 29395067]; ANAPC2 (BioGRID) [PMID 34079125]; ANKRD17 (BioGRID) [PMID 29395067]; ATG16L1 (BioGRID) [PMID 37689310]; BLK (IntAct/BioGRID) [PMID 32707033]; BRD2 (BioGRID) [PMID 30554943]; BTG3 (BioGRID) [PMID 33961781]; BTRC (BioGRID) [PMID 25900982]; C9orf78 (BioGRID) [PMID 35241646]; CAPRIN1 (BioGRID) [PMID 29395067]; CAPZA1 (BioGRID) [PMID 33961781]; CAPZA2 (IntAct/BioGRID) [PMID 26186194, 28514442, 33961781]; CAPZB (BioGRID) [PMID 33961781, 35271311]; CDC16 (BioGRID) [PMID 33961781]; CDC5L (IntAct) [PMID 20467437]; CENPJ (IntAct/BioGRID) [PMID 26638075]; CEP152 (IntAct/BioGRID) [PMID 26638075]; CEP85 (BioGRID) [PMID 29395067]; CFTR (IntAct) [PMID 36012204]; CHMP1B (IntAct/BioGRID/HPRD) [PMID 16730941]; CNOT1 (IntAct/DIP/BioGRID) [PMID 11805826, 21984185, 26496610, 29395067, 33961781, 34887419 and 1 more]; CNOT11 (IntAct/BioGRID) [PMID 23232451, 28514442, 33961781]; CNOT2 (IntAct/DIP/BioGRID) [PMID 11805826, 21984185, 26496610, 27173435, 29395067, 33961781 and 1 more]; CNOT3 (DIP/BioGRID) [PMID 21984185, 33961781, 35831314].
CNOT10 interacts with CNOT4 (BioGRID) [PMID 35831314]; CNOT6 (IntAct/DIP/BioGRID) [PMID 11805826, 17452450, 27173435, 33961781]; CNOT6L (IntAct/DIP/BioGRID) [PMID 17452450, 21984185, 27173435, 29395067, 33961781]; CNOT7 (IntAct/DIP/BioGRID) [PMID 11805826, 21984185, 26186194, 28514442, 29395067, 33961781]; CNOT8 (IntAct/DIP/BioGRID) [PMID 11805826, 17353931, 33961781]; CNOT9 (DIP/BioGRID) [PMID 11805826, 21984185, 29395067, 33961781]; CNTROB (IntAct/BioGRID) [PMID 26638075]; CPEB1 (IntAct/BioGRID) [PMID 35140242]; CPEB4 (BioGRID) [PMID 29395067]; CT55 (IntAct/BioGRID) [PMID 26186194, 28514442, 33961781]; CTTN (BioGRID) [PMID 35271311]; DCTN2 (BioGRID) [PMID 34079125]; DDX3X (BioGRID) [PMID 29395067]; DDX6 (BioGRID) [PMID 29395067]; DISC1 (IntAct) [PMID 31413325]; DUSP6 (BioGRID) [PMID 27432908]; DYRK1A (BioGRID) [PMID 30773093]; EEF1AKMT3 (BioGRID) [PMID 33961781]; EGLN3 (BioGRID) [PMID 26972000]; EIF4ENIF1 (BioGRID) [PMID 29395067]; EPAS1 (BioGRID) [PMID 23275444]; ESR1 (IntAct/BioGRID) [PMID 31527615]; ESR2 (BioGRID) [PMID 29509190]; FAM120C (BioGRID) [PMID 29395067]; FANCD2OS (BioGRID) [PMID 33961781].
CNOT10 interacts with FHL2 (BioGRID) [PMID 33961781]; FUBP3 (BioGRID) [PMID 29395067]; FXR2 (BioGRID) [PMID 29395067]; G3BP1 (BioGRID) [PMID 29395067]; G3BP2 (BioGRID) [PMID 35271311]; GADD45B (IntAct/BioGRID) [PMID 28514442, 33961781]; GARRE1 (BioGRID) [PMID 29395067]; GPBP1L1 (IntAct/BioGRID) [PMID 28514442, 33961781]; HECW2 (BioGRID) [PMID 24163370]; HELZ (BioGRID) [PMID 29395067]; HIF1AN (BioGRID) [PMID 26972000]; HTT (IntAct/BioGRID) [PMID 25959826, 32814053]; JPH2 (IntAct/BioGRID) [PMID 30021884]; KLHL20 (BioGRID) [PMID 26186194]; KRT18 (BioGRID) [PMID 34079125]; KRT19 (BioGRID) [PMID 34079125]; KRT38 (BioGRID) [PMID 33961781]; LCK (BioGRID) [PMID 34079125]; LSM14A (BioGRID) [PMID 29395067]; LTB4R2 (IntAct/BioGRID) [PMID 28298427]; LYN (BioGRID) [PMID 23503679]; MAGEA9 (BioGRID) [PMID 33961781]; MAGEA9B (BioGRID) [PMID 33961781]; MAPRE1 (BioGRID) [PMID 35271311]; MED4 (IntAct/BioGRID) [PMID 25281560].
CNOT10 interacts with MEX3B (BioGRID) [PMID 29395067]; MINK1 (BioGRID) [PMID 33961781]; MKI67 (IntAct/BioGRID) [PMID 26949251]; MKRN2 (BioGRID) [PMID 29395067]; MMP7 (IntAct/BioGRID) [PMID 26186194, 28514442, 33961781]; NANOS1 (BioGRID) [PMID 33961781]; NANOS2 (IntAct/BioGRID) [PMID 28514442, 33961781]; NINL (IntAct/BioGRID) [PMID 26638075]; NPM1 (BioGRID) [PMID 35271311]; NUP153 (IntAct/BioGRID) [PMID 26496610]; OBI1 (BioGRID) [PMID 24778252, 29395067, 33961781, 34887419]; PABPN1L (BioGRID) [PMID 33961781]; PAIP1 (BioGRID) [PMID 29395067]; PAIP2 (BioGRID) [PMID 29395067]; PAN2 (DIP) [PMID 21984185]; PATL1 (BioGRID) [PMID 29395067]; PCM1 (IntAct/BioGRID) [PMID 26638075]; PDK4 (IntAct/BioGRID) [PMID 32707033]; POLR2C (BioGRID) [PMID 34079125]; PPL (BioGRID) [PMID 35831314]; PPP4R1L (BioGRID) [PMID 33961781]; PPP6R1 (IntAct/BioGRID) [PMID 24255178]; PRKN (BioGRID) [PMID 35256949]; PRNP (BioGRID) [PMID 36543142]; PRRC2A (BioGRID) [PMID 29395067].
CNOT10 interacts with PTGES3 (BioGRID) [PMID 35271311]; PUM1 (BioGRID) [PMID 29395067]; PXN (BioGRID) [PMID 34079125]; RARA (BioGRID) [PMID 35271311]; RAVER1 (BioGRID) [PMID 33961781]; RC3H1 (BioGRID) [PMID 26170170, 29395067, 30209976, 32460013]; RC3H2 (BioGRID) [PMID 30209976]; RET (BioGRID) [PMID 26638075]; RIBC1 (IntAct/BioGRID) [PMID 28514442, 33961781]; RIPK1 (BioGRID) [PMID 33961781]; RNF214 (BioGRID) [PMID 29395067]; RPL10 (IntAct/BioGRID) [PMID 26496610]; SAMD4B (BioGRID) [PMID 29395067]; SCGN (BioGRID) [PMID 33961781]; SEPTIN10 (BioGRID) [PMID 34079125]; SQSTM1 (BioGRID) [PMID 34079125]; STAT1 (BioGRID) [PMID 35831314]; STAU1 (BioGRID) [PMID 36232890]; STIL (BioGRID) [PMID 34079125]; SYNE3 (BioGRID) [PMID 34079125]; TANK (IntAct/BioGRID) [PMID 30561431]; TEX13A (IntAct/BioGRID) [PMID 28514442, 33961781]; TMEM131 (BioGRID) [PMID 33961781]; TNKS1BP1 (IntAct/BioGRID) [PMID 33787085, 33961781, 35831314]; TNRC6A (BioGRID) [PMID 21984185, 28813667, 29395067].
CNOT10 interacts with TNRC6B (BioGRID) [PMID 29395067]; TNRC6C (IntAct/DIP/BioGRID) [PMID 21981923, 21984184, 21984185, 29395067]; TOB1 (IntAct/BioGRID) [PMID 18377426, 28514442, 33961781]; TOP3B (BioGRID) [PMID 34709727]; UBAP2L (BioGRID) [PMID 29395067]; UHMK1 (IntAct/BioGRID) [PMID 32707033]; UNK (BioGRID) [PMID 29395067]; USP22 (IntAct/BioGRID) [PMID 19615732]; VCP (BioGRID) [PMID 23383273]; YTHDF1 (BioGRID) [PMID 29395067]; YTHDF2 (BioGRID) [PMID 29395067]; YTHDF3 (BioGRID) [PMID 29395067]; ZC3H7A (BioGRID) [PMID 29395067, 30995489]; ZC3HAV1 (BioGRID) [PMID 29395067]; ZFP36 (BioGRID) [PMID 29395067]; ZFP36L1 (IntAct) [PMID 36931259].
CNOT10 is affected by divalent metal cation (IntAct) [PMID 14681455, 19558367, 24121232, 31320642, 33138308]; magnesium(2+) (IntAct) [PMID 14681455, 19558367, 24121232, 31320642, 33138308].
CNOT10 is in a complex with CNOT1 (IntAct/CORUM) [PMID 14681455, 19558367, 23232451, 24121232, 31320642, 33138308]; CNOT11 (IntAct/CORUM) [PMID 14681455, 19558367, 23232451, 24121232, 31320642, 33138308]; CNOT2 (IntAct/CORUM) [PMID 14681455, 19558367, 23232451, 24121232, 31320642, 33138308]; CNOT3 (IntAct/CORUM) [PMID 14681455, 19558367, 23232451, 24121232, 31320642, 33138308]; CNOT4 (IntAct) [PMID 14681455, 19558367, 24121232, 31320642, 33138308]; CNOT6 (IntAct/CORUM) [PMID 14681455, 19558367, 23232451, 24121232, 31320642, 33138308]; CNOT6L (IntAct/CORUM) [PMID 14681455, 19558367, 23232451, 24121232, 31320642, 33138308]; CNOT7 (IntAct/CORUM) [PMID 14681455, 19558367, 23232451, 24121232, 31320642, 33138308]; CNOT8 (IntAct/CORUM) [PMID 14681455, 19558367, 24121232, 31320642, 33138308]; CNOT9 (IntAct/CORUM) [PMID 14681455, 19558367, 23232451, 24121232, 31320642, 33138308]; TNKS1BP1 (IntAct/CORUM) [PMID 14681455, 19558367, 24121232, 31320642, 33138308].